Organism: Canis lupus familiaris
Source: Gene Ontology annotations
Aspect: biological process
Evidence codes: IEA electronic annotation

Genes annotated directly: involved in, IEA (9):
KLHL3 EDNRB OXSR1 SLC12A3 EDN1 EDNRA KCNQ1 WNK4 STK39

GO term: renal sodium ion absorption
A renal system process in which sodium ions are taken up from the collecting ducts and proximal and distal loops of the nephron. In non-mammalian species, absorption may occur in related structures.
Identifier: GO:0070294
Synonyms: nephron sodium ion absorption; renal sodium ion reabsorption
Parent terms: is a renal sodium ion transport; is a renal absorption
